COX17 (Homo sapiens): relations recorded in curated interaction databases

COX17 interacts with ACAT1 (BioGRID) [PMID 31536960]; ADIRF (BioGRID) [PMID 35831314]; AIFM1 (IntAct/BioGRID) [PMID 29568061]; AK2 (BioGRID) [PMID 31536960]; AK3 (BioGRID) [PMID 31536960]; AK4 (BioGRID) [PMID 31536960]; AKR1B10 (BioGRID) [PMID 35831314]; C15orf48 (BioGRID) [PMID 31536960]; CAPZB (BioGRID) [PMID 35271311]; CDC42 (BioGRID) [PMID 31536960]; CFL1 (BioGRID) [PMID 26344197]; CFTR (IntAct) [PMID 36012204]; CHCHD4 (IntAct/DIP) [PMID 19182799]; COA1 (BioGRID) [PMID 22356826]; COA4 (BioGRID) [PMID 31536960]; COMT (BioGRID) [PMID 31536960]; COPS6 (IntAct/BioGRID/HPRD) [PMID 16169070]; COX14 (IntAct/BioGRID) [PMID 22356826, 29568061]; CYB5R3 (BioGRID) [PMID 31536960]; EEF1A1 (IntAct/BioGRID/HPRD) [PMID 16169070]; ERG28 (IntAct/BioGRID/HPRD) [PMID 16169070]; GOT2 (BioGRID) [PMID 31536960]; HADH (BioGRID) [PMID 31536960]; HADHB (BioGRID) [PMID 21988832]; HCCS (BioGRID) [PMID 31536960].
COX17 interacts with HMGCL (BioGRID) [PMID 31536960]; KATNAL1 (IntAct/BioGRID/HPRD) [PMID 16189514, 25416956]; KRTAP10-8 (IntAct/BioGRID) [PMID 32296183]; LGALS3 (BioGRID) [PMID 26344197]; LRIF1 (BioGRID/HPRD) [PMID 16169070]; LYPLA1 (BioGRID) [PMID 31536960]; MIF (BioGRID) [PMID 26344197]; MSRB2 (BioGRID) [PMID 31536960]; PCMT1 (BioGRID) [PMID 26344197]; PEBP1 (BioGRID) [PMID 31536960]; PLGRKT (IntAct/BioGRID) [PMID 29568061]; PMAIP1 (BioGRID) [PMID 32913203]; PPBP (IntAct/BioGRID/HPRD) [PMID 16169070]; PRDX1 (BioGRID) [PMID 31536960]; PRDX5 (BioGRID) [PMID 31536960]; RAB1A (BioGRID) [PMID 31536960]; RAB7A (BioGRID) [PMID 31536960]; RBM48 (IntAct/BioGRID/HPRD) [PMID 16169070]; RIF1 (IntAct) [PMID 16169070]; SCO1 (IntAct/DIP/BioGRID) [PMID 18458339, 29568061]; SCO2 (IntAct/DIP) [PMID 18458339]; SCYL2 (BioGRID) [PMID 26344197]; SFXN1 (IntAct/BioGRID) [PMID 29568061]; SOD1 (BioGRID) [PMID 26344197]; SPR (BioGRID) [PMID 26344197].
COX17 interacts with SPRED1 (IntAct) [PMID 32814053]; SQOR (BioGRID) [PMID 31536960]; SUMO2 (IntAct) [PMID 16169070]; SUOX (BioGRID) [PMID 33961781]; TALDO1 (BioGRID) [PMID 26344197]; TBCA (BioGRID) [PMID 26344197]; TCOF1 (BioGRID) [PMID 31536960]; TKT (BioGRID) [PMID 26344197]; TP53 (IntAct/BioGRID/HPRD) [PMID 16169070]; TTC19 (BioGRID) [PMID 33961781]; TXN (BioGRID) [PMID 31536960]; TXN2 (BioGRID) [PMID 31536960]; TXNDC12 (BioGRID) [PMID 31536960]; UFC1 (BioGRID) [PMID 26344197]; UNC119 (IntAct/BioGRID/HPRD) [PMID 16169070]; VCP (BioGRID) [PMID 29599191].